# Lysosomal membrane

Organism: Homo sapiens
Source: Harmonizome dataset COMPARTMENTS Text-mining Protein Localization Evidence Scores 2025
Set type: cellular component
Association: protein-cellular component associations from automated text-mining of biomedical literature
Measurement: association by text-mining

The lipid bilayer surrounding the lysosome and separating its contents from the cell cytoplasm. (Gene Ontology, GO_0005765)

Genes (1000):
LAMP1 LAMP2 CTSB CTSS TFEB CTSD HSPA8 MTOR MCOLN1 ATG5 BECN1 RHEB ULK1 SQSTM1 NPC1 ATG7 RRAGC RRAGA ATG12 SLC38A9 ATG13 DNAH8 RPTOR RRAGB RB1CC1
MAP1LC3B ATG16L1 ATG14 NPC2 SMPD1 GABARAPL2 GABARAPL1 RRAGD ATG3 CTNS CTSL PIK3C3 AKT1 TPCN2 TSC2 METAP1 STX17 CASP3 RPS6KB1 LAMTOR1 IL1B ATP4A ATP12A UVRAG PIK3R4
ATG101 CLCN7 SNCA BCL2 HSPA4 RAB5A ATG10 TFE3 CYCS ATP13A2 CLN3 LGALS3 GABARAP VAMP8 CASP1 FLCN PIK3CA PIK3CG PIK3CB SCARB2 CLSTN1 TP53 EFNA5 MAP1S TMEM192
TMEM175 SNAP29 ARL8B TNF MLST8 NBR1 CALCOCO2 PINK1 LAMTOR4 CD63 FBF1 AMBRA1 PIKFYVE EEA1 SLC66A1 MAP1B GBA1 WIPI1 SIDT2 SFTPA2 ULK2 INS IL6 MCOLN3 EIF4EBP1
GAPDH DEPTOR CASTOR1 HSP90AA1 MCOLN2 CD300C BAX VAMP7 SYNGAP1 HSP90AB1 DRAM1 TBC1D7 WIPI2 SESN2 RUBCN TPCN1 RAB7A PRKN CASP8 ARL5B AKT1S1 APOL1 MFSD8 MAP1LC3A LAMTOR2
ATG4B BNIP3 SLC17A5 PLEKHM1 SYT7 PPT1 IL18 VPS39 IFNG ASAH1 ANXA5 OPTN TLR4 SCGB1D1 TFRC CTSA STK11 EGFR APP CD8A TMEM106B TRIM16 BNIP3L VPS35 CTSC
BCL2L1 OGA NPRL2 LAMTOR3 LRRK2 RIPK1 RICTOR LMBRD1 LGALS8 CD4 MLKL PXDNL PRICKLE1 RPS6KB2 HGSNAT CD68 CASP9 ZFYVE1 RAB10 GSDMD LARS1 DEPDC5 RIPK3 HIF1A STAT3
MAPKAP1 DNAJB1 SIRT1 RAB11A PIP4P1 PTEN TGFB1 FYCO1 NPRL3 LAPTM4B LARS2 CLN5 PLEKHM2 OSBP FOXO3 CIDEB APOE MYC OSTM1 SAMTOR HSPA5 GPX4 MT1E LAMTOR5 IGF2R
TBC1D15 STX7 EGF ATP6V1A TLR9 TECPR1 IL1A SLC36A1 FIG4 MIOS SLC46A3 EPG5 VPS18 IL10 HMGB1 TFEC WDR24 TYRP1 NFE2L2 FNIP1 FNIP2 TAX1BP1 ATG4D JUN BAG3
WDR59 SLC38A7 RAB29 RAB8A SLC7A5 RABIF PARP1 DDIT4 TBK1 PARK7 NFKB1 UBE2QL1 MAPT ATG9A STUB1 ATG4C PSEN1 APAF1 SLC3A2 CCL2 SCARB1 UGCG PLEK2 ZKSCAN3 PHLPP1
MCL1 PLEK ATP6V0A1 VPS4A CTSF STARD3 NCOA4 CLN6 ACD CTSZ GLB1 AIM2 ERBB2 P2RX4 VAC14 KEAP1 IGF1 WDFY3 GSK3B NAGLU BORCS6 HPR FUNDC1 TARDBP TLR3
PPARGC1A CLN8 ABCD4 MAPK3 TSC1 AGFG1 MAP1LC3C TLR7 ITFG2 VDAC1 EIF4E ACE2 HSPA1B MYD88 TLR2 FBXO27 VTI1B VPS11 ERN1 ZNF395 BAG1 FOXO1 PRR5 ATP6V1B2 VPS33A
CAMKK2 HDAC6 MFN2 MAPK8 MITF TSG101 VPS16 BCL2L11 CXCL8 HMOX1 VAPA TOMM20 VCP ARF1 ARL8A GLMP IFNB1 NLRC4 ATF6 SZT2 IL2 SLC11A2 EIF2AK3 ZFYVE27 SRC
YKT6 RAB1A ATP6V1H GUSB IRGM KPTN CHMP2B GRN EIF2AK2 SLC15A4 CANX CTSK FKBP1A CD44 RETREG1 EGFL7 ATP6V0D1 DNM1L FASLG CALM3 CALR CTNNB1 WDR45 IFITM3 TNFRSF1A
IL4 BORCS5 CALML3 CALML6 CALML5 CALML4 SESN1 SPAG9 GALC GPX5 GPX6 GPX3 GPX7 GPX8 GPX2 ABCB1 ATG9B ITPR1 NAT8 FADD ATP6V0C RPS6 NLRP1 LAPTM5 KXD1
SOD1 DAPK1 CYBB SLC29A3 CD36 SH3GLB1 SLC15A3 IFNA1 SEH1L ITPR3 TCIRG1 TXNIP RIGI MMP9 KCTD7 ATG4A OSBPL5 TMPRSS2 CGAS CCZ1B GM2A HSPB3 PPARG SORT1 XBP1
SLCO6A1 ITGAM AIF1 ABCA1 GAA BECN2 SREBF2 BORCS7 PCSK1 FIS1 MGAM TRAF6 GFAP EIF2S1 SPG11 PLA2G15 KIF5B IRF3 IFITM1 SLC38A2 ATF4 EIF2AK4 ATG2B SNAP23 CSTB
RAB27A SGK1 HSPB8 FTH1 PLIN2 RAB4A CAV1 FN1 CTSH DIABLO BORCS8 MPO CLCN6 SREBF1 TGOLN2 CD274 GOLPH3 PPARA HSPB1 CSF2 RPS6KA1 GOLGA2 PYCARD VPS13C GZMB
SEC13 IFITM2 RAB35 ESR1 DDIT3 M6PR CASP7 ARF6 TNFSF10 GSDMA MAPK1 ATP6AP1 HMGCR INSR FURIN SMCR8 NOD2 AXIN1 IRS1 CD86 SPNS1 IDUA LAMP3 PI4KB NRBF2
TRPM2 ENTPD2 RNF152 SLC2A1 SLC11A1 CHMP2A SNAPIN ABCB9 TM4SF5 LRP2 XIAP PKM VAPB ERVW-1 NEDD4 VMP1 ATP6V0A2 PLIN3 BIRC5 TBC1D5 MEF2D ATM PI3 HSPB2 ATP6AP2
LGALS9 ATG2A RAB2A BLOC1S1 ZFYVE26 PTGS2 STX8 VPS29 MFN1 TEX264 WDR41 BACE1 CCPG1 BID AGXT STAT1 MFSD1 CFLAR GRAMD1B CTRL ST13 BRAF FZR1 PI4K2A CSF1
SLC1A5 CXCL10 SMPD2 SPHK1 CCND1 MAP4K3 FKBP8 STBD1 ICAM1 CREB1 STEAP3 LYST HSPA9 AGER ATP6V0A4 ACSL4 UBQLN2 PRKACB CD40 STIM1 TCHP PRKACG PRKAB1 GBA2 UCHL1
BDNF STX4 CD80 CAPN1 PDCD6 PMAIP1 VPS26A GP2 GPT MMP2 APOA1 HGS CASP2 CFTR CDKN2A ELANE PTPRC SGSH MAP3K5 GORASP2 DNM2 CXCR4 TMEM97 GSDME TNFRSF10B
CCL3 PRKCA CASTOR2 CCL5 NFKBIA ERV3-1 ITGAX SYK RCAN1 CTSG PRTN3 IKBKB GSR TRADD PARL TREM2 C1D ABL1 SLC7A11 LGMN GCG CLCN5 HSPBP1 ERVFRD-1 MAVS
TGFBRAP1 TLR8 VPS8 ATP6V1G1 RTL10 TFAM RHOA SEC62 ABCG2 SPHK2 USP6 MCU MYH14 PANX1 TNFRSF10A NEK7 POTEF PNPLA2 UBXN6 IST1 SIRT3 CDC42 ENDOG MAN2B1 SLC2A8
TOLLIP CTSE PLA2G4A IFITM10 VPS41 PPIF RTN3 CLCN3 CD47 MFSD12 DAPK2 CD81 FLOT1 DNASE2 ATXN3 PGAM5 JAK2 TBPL1 GPNMB CD9 IGF1R IL13 YOD1 CUL3 ABCG1
EHBP1L1 MDM2 NDUFAB1 ANXA2 PSEN2 CD164 ESX1 ATP6V1C1 SNX1 SNX10 MRC1 SPTLC3 NOD1 CDC16 TH CTLA4 BLOC1S2 ARSA HDAC9 OSBPL11 DDX53 CLTC DCTN1 CST3 EIF4G1
SYNJ1 PLIN1 CXCL12 BBC3 IRF7 SPTLC1 ACHE COX4I1 CDK4 H3-3B H3-7 IFITM5 SLC40A1 IL1R1 H3C7 H3C13 FCGR3B SERPINA1 H3-5 PRKAA2 H3-4 MEFV ANXA8L1 TINAGL1 ATXN3L
CTRB1 SH3BP4 NQO1 DPP4 CAPN2 BRCA1 XPR1 SLC39A8 BCL2L13 KCNA3 ATL3 SPTLC2 CTRB2 SNX5 RNF103-CHMP3 DAPK3 ATG16L2 PIP4P2 CDPF1 DRAM2 LOC124905743 PLEKHF1 LAMP5 KCTD11 ABCD3
MFF MON1A SUMF1 OSBPL9 HRAS AP3D1 SEC22B CXCL1 MAN2C1 VCAM1 VAMP3 TLR1 SVIP CYP2E1 SELENOP RARA SNAI1 EEF2K CST4 ATP6V1D NGF CLTCL1 TTI1 LAPTM4A KDR
IFIH1 HSP90B1 STING1 CD163 XDH ATP6V0E1 P2RX7 GTPBP1 FBXO7 CASP4 SLC17A9 RAP2B RBFOX3 RAB9A CERS2 FOXP3 STX6 CASP6 LAP3 GNS SLC30A2 LTF MEAK7 RAB32 IFNAR1
JPT2 ASGR1 RAB34 SLC2A4 DNAJC13 EHBP1 TRPV1 EIF4B DNTT PRKCSH FUS PLA2G6 CHMP6 IL33 LEP ABCC1 LOX APOB TNFSF11 SLC15A2 PDCD6IP MADD CASP5 WHAMM EEF1A1
FTL CD38 ANKRD44 MERTK RAB33B SNX2 PHB2 LPIN1 SIGMAR1 MMACHC PTK2 SIDT1 SOD2 GRB10 ABCA2 SMPD3 RABGEF1 TRPM7 VAMP2 CUBN BAK1 HOOK2 MAP2K1 LPCAT3 SLTM
RAB7B TBC1D2 BIRC2 ERC2 BTK NOX4 BANF1 LGALS4 PIP5K1B LRSAM1 RAB39B CSF1R RAC2 CCL4 VPS4B RAB24 SNX14 ATP10B SCAP GNLY SLC9A1 MMADHC RAB3A LGALS9C TMEM106C
SNX4 ADIPOQ ABCA4 HTRA2 PICALM OCRL SH3GL1 DPP7 PIRT HAMP BIN1 CLCN4 TRAT1 TJP1 FOLR3 TYR ULK3 NLRP6 PLAA NUFIP1 KNG1 CLEC7A WDR45B ACE PSAPL1
CDK5 GOLGB1 CERS6 CD209 TLR5 ANXA1 ALOX15 SELE CERT1 KCNK6 GALNS MAP3K7 MYOF PRNP RYR2 CHUK RELA FOLR2 CLCN1 AIFM2 TRPA1 MTR RAB6A EPAS1 PRKCD
SMURF1 PECAM1 DNAJC6 CD74 EP300 ARF3 IFI30 RYR1 IDO1 GLS2 MTM1 SLC2A12 RNF19B H6PD VPS37A CXXC1 SORL1 CTSW IZUMO1R JAK1 SLC30A4 CD28 CHMP1A SESN3 TRPV4
USP30 NAGA NANOS3 NTRK1 CDK2 DLC1 NEDD4L MUL1 UBQLN1 PRKCB NCR1 BCR IREB2 CSF3 TLCD3B EEF1A2 CSRP1 CCR5 UXT NANOS2 ATP6V0D2 CKM MTMR14 ORAI1 PLG
MAPK14 CLU RHEBL1 WAS PEX5 VPS33B SLC36A4 PRSS57 SLC6A3 ATP7A GNPTAB APOL2 VAMP4 TIGAR ITIH4 GOLGA1 OSBPL10 CDKN1B AKT2 CHEK1 DNPEP EEF2 SLC15A1 FOS TRPC6
GLUL RAB5B ATRAID NCF4 CCNL2 ITGB2 PDLIM7 CASP10 CD34 PACS2 CDK1 SEC61A1 CDH2 SOX2 B2M AIFM1 CCR2 RHOD TIMD4 DFFB FGF7 C3 ZUP1 TRPM3 CKB

Link: http://amigo.geneontology.org/amigo/term/GO:0005765
